Populus tremula: curated Gene Ontology annotations
Source: UniProt-GOA
Evidence codes: ISS sequence or structural similarity

phosphoglucomutase activity (molecular function, GO:0004614)
- PGM1 (Phosphoglucomutase, cytoplasmic): enables, ISS

cytoplasm (cellular component, GO:0005737)
- PGM1: located in, ISS
